Organism: Homo sapiens
Source: MSigDB 2026.2.Hs, GO molecular function

Members (12):
- APAF1 (apoptotic peptidase activating factor 1)
- ATP2A3 (ATPase sarcoplasmic/endoplasmic reticulum Ca2+ transporting 3)
- BCL2L13 (BCL2 like 13)
- BEX3 (brain expressed X-linked 3)
- CASP1 (caspase 1)
- CASP8 (caspase 8)
- CASP8AP2 (caspase 8 associated protein 2)
- CTSH (cathepsin H)
- NGF (nerve growth factor)
- NKX3-1 (NK3 homeobox 1)
- NLRP1 (NLR family pyrin domain containing 1)
- NOD1 (nucleotide binding oligomerization domain containing 1)

Gene list: GOMF_CYSTEINE_TYPE_ENDOPEPTIDASE_ACTIVATOR_ACTIVITY_INVOLVED_IN_APOPTOTIC_PROCESS
cysteine-type endopeptidase activator activity involved in apoptotic process
Exact source: GO:0008656
